Organism: Xenopus tropicalis
Source: Gene Ontology annotations
Aspect: biological process
Further genes annotated only to more specific terms: 753
Evidence codes: IBA biological aspect of ancestor; IEA electronic annotation

Genes annotated directly: acts upstream of or within, IEA (11):
ctsf, dnaja3, ifih1, ifngr1, ikzf1, jak2, lcp2, ptx3, rigi, xrcc6, zfpm1

Genes annotated directly: involved in, IBA (10):
irf2, irf1, irf3, irf9, irf6.2, irf6, irf4, irf8, irf10, irf7

GO term: immune system process
Any process involved in the development or functioning of the immune system, an organismal system for calibrated responses to potential internal or invasive threats.
Identifier: GO:0002376
Parent terms: is a biological_process
Child terms with annotated genes: leukocyte homeostasis (4); somatic diversification of immune receptors (15); immune effector process (76); activation of immune response (232); myeloid cell homeostasis (28); production of molecular mediator of immune response (13); tolerance induction (4); immune system development (23); immune response (502); antigen processing and presentation (16); lymphocyte costimulation (8); T cell selection (3); leukocyte activation (51); leukocyte migration (33)
